MEX3B (Homo sapiens): relations recorded in MSigDB transcription factor motif sets

MEX3B has its expression controlled by AHR; FOXC1; FOXF2; GFI1; GTF3A; HNF1A; LEF1; MAX; MYC; PAX4; PAX5; PCBP1; RUNX2; SMAD1; SP1; SREBF1; STAT1; STAT5A; STAT6; TFCP2; VDR; ZBTB14.